Organism: Homo sapiens
Source: miEAA, TransmiR Transcription factors precursor

microRNAs (11):
hsa-mir-10396a, hsa-mir-11401, hsa-mir-1302-6, hsa-mir-335, hsa-mir-338, hsa-mir-3648-2, hsa-mir-4534, hsa-mir-5092, hsa-mir-6124, hsa-mir-6820, hsa-mir-6827

microRNA set: SOX10
